Natural killer cell, Lung, Lung Cancer
Homo sapiens, CellMarker 2.0

Cell Ontology: CL:0000623
Papers: Therapy-Induced Evolution of Human Lung Cancer Revealed by Single-Cell RNA Sequencing. Cell 2020 (PMID 32822576) | Lung cancer scRNA-seq and lipidomics reveal aberrant lipid metabolism for early-stage diagnosis. Science translational medicine 2022 (PMID 35108060)
Tissue: Lung
Condition: Lung Cancer

Marker genes (3):
- KLRD1 (killer cell lectin like receptor D1): experiment (PMID 35108060)
- FCGR3A (Fc gamma receptor IIIa): experiment (PMID 32822576)
- KIR2DL3 (killer cell immunoglobulin like receptor, two Ig domains and long cytoplasmic tail 3): experiment (PMID 32822576)
